# 4-Aminosalicylic acid

Organism: Homo sapiens
Source: DSigDB
Evidence: approved drug, PubChem bioassay activity

Targets (2):
- PTGS1 (prostaglandin-endoperoxide synthase 1)
- PTGS2 (prostaglandin-endoperoxide synthase 2)
